GO term: central nervous system development
Species: Mus musculus
Database: Gene Ontology annotations
Description: The process whose specific outcome is the progression of the central nervous system over time, from its formation to the mature structure. The central nervous system is the core nervous system that serves an integrating and coordinating function. In vertebrates it consists of the brain and spinal cord. In those invertebrates with a central nervous system it typically consists of a brain, cerebral ganglia and a nerve cord.
Identifier: GO:0007417
Synonyms: CNS development
Parent terms: is a system development; is a animal gross anatomical part developmental process; part of nervous system development
Child terms with annotated genes: ventral midline development (5); brain development (789); microglia differentiation (19); spinal cord development (122); central nervous system morphogenesis (4); central nervous system maturation (9); preganglionic parasympathetic fiber development (19); central nervous system neuron differentiation (265); central nervous system segmentation (5); astrocyte differentiation (69); oligodendrocyte differentiation (89); establishment of blood-brain barrier (17); vertebrate eye-specific patterning (3)
Aspect: biological process
Further genes annotated only to more specific terms: 935
Evidence codes: IBA biological aspect of ancestor; IDA direct assay; IEA electronic annotation; IEP expression pattern; IGI genetic interaction; IMP mutant phenotype; ISO sequence orthology; ISS sequence or structural similarity; NAS non-traceable author statement; TAS traceable author statement

Genes annotated directly (62):
- Zeb2 (zinc finger E-box binding homeobox 2): acts upstream of or within, IGI with Zeb1 (results in development of telencephalon) PMID:16598713; IGI with Zeb1 (results in development of tail spinal cord) PMID:16598713 | involved in, IBA
- Lig4 (ligase IV, DNA, ATP-dependent): acts upstream of or within, IGI with Trp53 (results in development of cerebral cortex) PMID:10911993; IMP (results in development of cerebral cortex) PMID:9875844; IMP (results in development of midbrain) PMID:9889105
- Stk4 (serine/threonine kinase 4): acts upstream of or within, IGI with Stk3 (results in development of central nervous system) PMID:19786569
- Shh (sonic hedgehog signaling molecule): acts upstream of or within, IMP (results in development of future spinal cord) PMID:12435628 | involved in, IEA
- Tlx3 (T cell leukemia, homeobox 3): acts upstream of or within, IMP PMID:12023301
- Trp53 (transformation related protein 53): acts upstream of or within, IGI with Lig4 (results in development of cerebral cortex) PMID:16199867
- Gba1 (glucosylceramidase beta 1): acts upstream of or within, IMP PMID:18346921
- Nog (noggin): acts upstream of or within, IMP PMID:10688202
- Elp3 (elongator acetyltransferase complex subunit 3): involved in, IMP PMID:19185337
- Col2a1 (collagen, type II, alpha 1): involved in, IEP PMID:9119111
- Otx2 (orthodenticle homeobox 2): acts upstream of or within, IMP PMID:11731459; IMP (results in development of midbrain) PMID:12652306
- Pten (phosphatase and tensin homolog): acts upstream of or within, IMP PMID:12091320
- Runx1 (runt related transcription factor 1): acts upstream of or within, IMP (results in development of central nervous system) PMID:16174759
- Mir124a-2 (microRNA 124a-2): acts upstream of or within, IMP PMID:17403776
- Vps13b (vacuolar protein sorting 13B): involved in, IMP PMID:31495077
- Pias4 (protein inhibitor of activated STAT 4): acts upstream of or within, IEP PMID:10854042
- Ngfr (nerve growth factor receptor (TNFR superfamily, member 16)): acts upstream of or within, IMP PMID:11978834
- Zic1 (zinc finger protein of the cerebellum 1): acts upstream of or within, IGI with Zic2 PMID:11756505; IMP PMID:9412507 | involved in, IBA
- Gsx2 (GS homeobox 2): acts upstream of or within, IMP PMID:11731457; IMP (results in development of telencephalon) PMID:12724834
- Cyp26a1 (cytochrome P450, family 26, subfamily a, polypeptide 1): acts upstream of or within, IGI with Cyp26c1 PMID:17067568; IMP PMID:17067568 | involved in, IBA
- Gli3 (GLI-Kruppel family member GLI3): acts upstream of or within, IGI with Smo (results in development of neural tube) PMID:12435628; IMP PMID:12435629
- Sptbn1 (spectrin beta, non-erythrocytic 1): involved in, IMP PMID:34211179; IEA; ISO
- Cox7b (cytochrome c oxidase subunit 7B): involved in, ISS; ISO
- Arnt2 (aryl hydrocarbon receptor nuclear translocator 2): involved in, IMP PMID:11318878
- Ang (angiogenin, ribonuclease, RNase A family, 5): involved in, NAS PMID:17468498
- Fmr1 (fragile X messenger ribonucleoprotein 1): acts upstream of or within, IMP PMID:12700164
- Zic2 (zinc finger protein of the cerebellum 2): acts upstream of or within, IGI with Zic1 PMID:11756505 | involved in, IBA
- Mir124a-1 (microRNA 124a-1): acts upstream of or within, IMP PMID:17403776
- Pax2 (paired box 2): involved in, IEP PMID:1723950
- Tlx1 (T cell leukemia, homeobox 1): acts upstream of or within, IMP PMID:12023301
- Reln (reelin): acts upstream of or within, IMP PMID:11900467 | involved in, IEA; IBA
- Htt (huntingtin): acts upstream of or within, IMP PMID:9398841 | involved in, IBA
- Mir124a-3 (microRNA 124a-3): acts upstream of or within, IMP PMID:17403776
- Slc2a1 (solute carrier family 2 (facilitated glucose transporter), member 1): acts upstream of or within, ISO
- Pax8 (paired box 8): involved in, IEP PMID:1723950; IEA
- Id3 (inhibitor of DNA binding 3): involved in, IEP PMID:7655079
- Dab1 (disabled 1): involved in, TAS PMID:9009273
- Aldh3a2 (aldehyde dehydrogenase family 3, subfamily A2): involved in, IEA; ISO
- Smo (smoothened, frizzled class receptor): acts upstream of or within, IGI with Gli3 (results in development of neural tube) PMID:12435628 | involved in, IBA
- Xrcc4 (X-ray repair complementing 4): acts upstream of or within, IMP (results in development of cerebral cortex) PMID:9875844
- Chrd (chordin): acts upstream of or within, IMP PMID:10688202
- Ankle2 (ankyrin repeat and LEM domain containing 2): involved in, ISS; ISO
- Fkrp (fukutin related protein): acts upstream of or within, IMP PMID:20675713
- Gabra4 (gamma-aminobutyric acid type A receptor subunit alpha 4): acts upstream of or within, IMP PMID:17005728
- Stk3 (serine/threonine kinase 3): acts upstream of or within, IGI with Stk4 (results in development of central nervous system) PMID:19786569
- Ndn (necdin, MAGE family member): acts upstream of or within, IMP (results in development of midbrain) PMID:15649943; IMP (results in development of hypothalamus) PMID:15649943; IMP (results in development of thalamus) PMID:15649943
- Sox9 (SRY (sex determining region Y)-box 9): involved in, IEP PMID:9119111
- Adgra2 (adhesion G protein-coupled receptor A2): involved in, IMP PMID:21071672; IBA
- Dhx30 (DExH-box helicase 30): involved in, IDA PMID:25219788
- Vps4b (vacuolar protein sorting 4B): acts upstream of or within, IMP PMID:28675177
- Cited2 (Cbp/p300-interacting transactivator, with Glu/Asp-rich carboxy-terminal domain, 2): acts upstream of or within, IMP PMID:11823447
- Chd7 (chromodomain helicase DNA binding protein 7): involved in, IBA; IEA; ISO
- Dmbx1 (diencephalon/mesencephalon homeobox 1): involved in, IEP PMID:12055180
- Grhl3 (grainyhead like transcription factor 3): acts upstream of or within, IMP PMID:11787818
- Trp53bp2 (transformation related protein 53 binding protein 2): acts upstream of or within, IMP (results in development of central nervous system) PMID:16702401
- Cyp26c1 (cytochrome P450, family 26, subfamily c, polypeptide 1): acts upstream of or within, IGI with Cyp26a1 PMID:17067568 | involved in, IBA
- Lmx1a (LIM homeobox transcription factor 1 alpha): acts upstream of or within, IMP (results in development of neural tube roof plate) PMID:15148302
- Helt (helt bHLH transcription factor): acts upstream of or within, IMP (results in development of brain) PMID:16968817
- Nrcam (neuronal cell adhesion molecule): involved in, IDA PMID:12182881; ISO
- Szt2 (SZT2 subunit of KICSTOR complex): acts upstream of or within, IMP PMID:19624305 | involved in, IBA
- Zeb1 (zinc finger E-box binding homeobox 1): acts upstream of or within, IGI with Zeb2 (results in development of telencephalon) PMID:16598713; IGI with Zeb2 (results in development of tail spinal cord) PMID:16598713 | involved in, IBA
- Vax1 (ventral anterior homeobox 1): acts upstream of or within, IMP PMID:10601035; IMP PMID:10601036 | involved in, IBA

Genes annotated directly: involved in, IBA (32):
- Acan (aggrecan)
- Aplp1 (amyloid beta precursor like protein 1)
- Aplp2 (amyloid beta precursor-like protein 2)
- App (amyloid beta precursor protein)
- Bcan (brevican)
- Capg (capping actin protein, gelsolin like)
- Cyp26b1 (cytochrome P450, family 26, subfamily b, polypeptide 1)
- Dscam (DS cell adhesion molecule)
- Dscaml1 (DS cell adhesion molecule like 1)
- Ecrg4 (ECRG4 augurin precursor)
- Emx1 (empty spiracles homeobox 1)
- Emx2 (empty spiracles homeobox 2)
- Gba2 (glucosidase beta 2)
- Gsn (gelsolin)
- Gsx1 (GS homeobox 1)
- Hapln1 (hyaluronan and proteoglycan link protein 1)
- Hapln2 (hyaluronan and proteoglycan link protein 2)
- Hapln3 (hyaluronan and proteoglycan link protein 3)
- Hapln4 (hyaluronan and proteoglycan link protein 4)
- Marcks (myristoylated alanine rich protein kinase C substrate)
- Marcksl1 (MARCKS-like 1)
- Mnx1 (motor neuron and pancreas homeobox 1)
- Ncan (neurocan)
- Noto (notochord homeobox)
- Scin (scinderin)
- Sox6 (SRY (sex determining region Y)-box 6)
- Tpp1 (tripeptidyl peptidase I)
- Vax2 (ventral anterior homeobox 2)
- Vcan (versican)
- Zic3 (zinc finger protein of the cerebellum 3)
- Zic4 (zinc finger protein of the cerebellum 4)
- Zic5 (zinc finger protein of the cerebellum 5)

Genes annotated directly: involved in, IEA (21):
Cntnap2, Dcx, Dner, Drp2, Eif2b3, Eif2b4, Epha5, Epha6, Epha7, Ephb2, Neurod1, Neurod2, Neurod4, Neurod6, Nhlh1, Nhlh2, Prox1, Prox2, Sox11, Sox12, Sox4

Genes annotated directly: involved in, ISS; IEA; ISO (5):
- Eif2b2 (eukaryotic translation initiation factor 2B, subunit 2 beta)
- Thoc6 (THO complex 6)
- B3gnt5 (UDP-GlcNAc:betaGal beta-1,3-N-acetylglucosaminyltransferase 5)
- Sema6b (sema domain, transmembrane domain (TM), and cytoplasmic domain, (semaphorin) 6B)
- Aldh5a1 (aldhehyde dehydrogenase family 5, subfamily A1)
